Curated Gene Ontology annotations of one organism
Evidence codes: EXP inferred from experiment; IDA direct assay; ISS sequence or structural similarity

15-cis-phytoene synthase activity (molecular function, GO:0046905)
- crtYB (Bifunctional lycopene cyclase/phytoene synthase): enables, IDA PMID:10589832

ATP hydrolysis activity (molecular function, GO:0016887)
- P53689 (Actin): enables, ISS

aspartic-type endopeptidase activity (molecular function, GO:0004190)
- pr1 (Aspartic protease): enables, IDA PMID:10091328

isopentenyl-diphosphate delta-isomerase activity (molecular function, GO:0004452)
- IDI (Isopentenyl-diphosphate delta-isomerase): enables, EXP PMID:9182699

lycopene beta cyclase activity (molecular function, GO:0045436)
- crtYB: enables, IDA PMID:10589832

carotene biosynthetic process (biological process, GO:0016120)
- crtYB: involved in, IDA PMID:10589832

proteolysis (biological process, GO:0006508)
- pr1: involved in, IDA PMID:10091328

extracellular region (cellular component, GO:0005576)
- pr1: located in, IDA PMID:10091328

Organism: Phaffia rhodozyma
